peptidoglycan binding
Homo sapiens, Gene Ontology annotations

Interacting selectively and non-covalently, in a non-covalent manner, with peptidoglycan, any of a class of glycoconjugates found in bacterial cell walls.

Identifier: GO:0042834
Parent terms: is a glycosaminoglycan binding
Aspect: molecular function
Evidence codes: IDA direct assay; IEA electronic annotation; TAS traceable author statement

Genes annotated directly (16):
- HK1 (hexokinase 1): enables, IDA PMID:27374331; IEA
- IGHM (immunoglobulin heavy constant mu): contributes to, IDA PMID:21786026
- JCHAIN (joining chain of multimeric IgA and IgM): contributes to, IDA PMID:21786026
- LYSMD3 (LysM domain containing 3): enables, IDA PMID:37116706
- NLRP3 (NLR family pyrin domain containing 3): enables, TAS PMID:15967716
- NOD1 (nucleotide binding oligomerization domain containing 1): enables, IDA (has input L-alanyl-gamma-D-glutamyl-meso-diaminopimelic acid; part of defense response to Gram-negative bacterium) PMID:12791997; IDA (has input gamma-D-glutamyl-meso-diaminopimelic acid; part of defense response to Gram-negative bacterium) PMID:12796777; IDA (has input gamma-D-glutamyl-meso-diaminopimelic acid) PMID:12871942; TAS PMID:15967716; 2 more
- NOD2 (nucleotide binding oligomerization domain containing 2): enables, IDA PMID:15998797
- PGLYRP1 (peptidoglycan recognition protein 1): enables, IDA PMID:11461926; IDA PMID:16354652; IDA PMID:17502600; IEA
- PGLYRP2 (peptidoglycan recognition protein 2): enables, IDA PMID:11461926; IEA
- PGLYRP3 (peptidoglycan recognition protein 3): enables, IDA PMID:11461926; IDA PMID:16354652; IDA PMID:17502600; IEA
- PGLYRP4 (peptidoglycan recognition protein 4): enables, IDA PMID:11461926; IDA PMID:16354652; IDA PMID:17502600; IEA
- REG3G (regenerating family member 3 gamma): enables, IDA PMID:16931762
- RNASE7 (ribonuclease A family member 7): enables, IDA PMID:20180804
- TLR2 (toll like receptor 2): enables, IDA PMID:11986301
- TREM2 (triggering receptor expressed on myeloid cells 2): enables, IEA
- ZG16 (zymogen granule protein 16): enables, IEA
